# neoplasia

Organism: Homo sapiens
Source: Harmonizome dataset GeneRIF Biological Term Annotations
Set type: biological term
Association: gene-biological term associations from literature-supported statements describing functions of genes
Measurement: association by literature curation

A benign or malignant tissue growth resulting from uncontrolled cell proliferation. Benign neoplastic cells resemble normal cells without exhibiting significant cytologic atypia, while malignant cells exhibit overt signs such as dysplastic features, atypical mitotic figures, necrosis, nuclear pleomorphism, and anaplasia. Representative examples of benign neoplasms include papillomas, cystadenomas, and lipomas; malignant neoplasms include carcinomas, sarcomas, lymphomas, and leukemias. (Experimental Factor Ontology, EFO_0000616)

Genes (300):
BIRC5, SDHA, FH, TCF7L2, CSF2, MTAP, FN1, FGFR1, FSCN1, MMP9, GAST, CD74, PTEN, MIR9-3, VEGFA, SOCS3, KIT, PDPN, SLCO2A1, SFRP2, SDHB, SCTR, HSPD1, TAP1, EPHA2,
DEFA3, COL25A1, MTRR, ASCL2, STAT3, MUC6, CCND1, MIR10B, MIR7-3, WNT5A, ITGB2, ALDH2, NRP1, CDH17, MME, SPP1, PPY, MIR20A, FZD1, PAX5, PLAUR, SLC18A2, BAX, KLK7, TGFB1,
POU5F1, CD44, PLAU, CDKN2C, MUC5AC, ZNF582, MIR17, GHRH, EZR, LAMB1, JUN, CTNNBIP1, MIR330, ETV1, AURKA, ITGB1, PTOV1, CASR, FTL, TPM3, APEX1, LMO4, SLC12A1, HSPB1, SOX1,
PNMA2, JAZF1, TLR4, GRN, CDH1, ENPP1, MUC2, MYB, TIA1, ALDH3A1, ANXA2, PHB1, AR, EEF1A2, MIR7-2, CLU, PI4KB, SCRIB, DNMT3L, AIP, TERC, HRAS, SHH, DUSP6, SLIT2,
EIF2AK2, NR4A3, BAP1, COL4A6, ERBB2, MIR21, MMP26, DKK1, TK1, PRMT5, SOX2, BCL2, SLC6A2, IGFBP5, FAS, SLC2A5, EPHX1, ALDH1A1, CDKN2A, SDHC, MTR, GSTM1, IL6, JAK2, MIR34A,
LGALS1, DPYSL5, CD247, PTGS2, RARA, WT1, MUC1, INHBA, NOTCH1, MIR101-1, MIR182, DKC1, MGMT, STMN1, TP53, CCNA1, TKTL1, TMEFF2, PIM1, SEPTIN9, RET, ESR2, PAX1, MIR296, INHBB,
MIR221, EGFR, GSTT1, NOS2, MIR25, OLFM4, NES, PRDM1, TLR5, JAG1, CHCHD7, OR51E2, SLC18A1, CHGA, KCNE2, PDX1, KRAS, BRCA1, KCNJ1, TNF, SMAD4, JUNB, RASSF1, ERG, PCA3,
CYP2E1, HSP90AA1, ABCC4, IGF2BP2, CDX2, AMACR, ADA, RHOB, ESM1, TCL1A, CYP2D6, PAX2, MIR10A, MEN1, NR4A1, ALOX5AP, GATA4, RPA2, MTDH, MYC, FXYD5, TP63, CDKN1B, TERT, TAP2,
EPAS1, AKT1, PLK1, PTPN11, SLC2A1, EPHA4, TLR9, PDCD1, AMHR2, ABCA5, RHOA, LGALS9, RXRA, CCR9, TNFSF13, DEFA1, ENTPD5, MIR101-2, STEAP1, MED12, MIR7-1, PSCA, TMPRSS2, AXIN1, LCN2,
GATA5, GC, THRA, NKX3-1, S100P, IGFBP1, SDHD, RUBCNL, IGF2BP1, CYP1A1, APC, ERBB3, GRM1, CDKN1A, VHL, PPARG, NRAS, NME1, NQO1, MIF, SLC2A2, PEAK1, KATNAL2, CFLAR, CLDN1,
MIR26A1, TYMP, GSTP1, CCR1, HTRA1, SMOX, IGF2BP3, MIR9-1, TLR7, HAVCR1, MIR519D, RPS6, MIR31, MIR222, PRLR, ESR1, GSTA1, MIR137, CLDN7, FOXN3, CAV1, ALOX15, TGFBR1, PAX8, SERPINE1,
DNM2, ANXA1, BRAF, MIR106B, GCG, CD274, MMP14, SLC7A5, CDKN1C, MIR27A, MYBL2, NR2C2, HLA-DQB1, MKI67, NPM1, SERPINH1, MTHFR, TIMP4, SOX11, MFNG, CTNNB1, MMP2, SUZ12, MIR9-2, HLA-DRB1
